Organism: Caenorhabditis elegans
Source: WormEnrichr library GO Biological Process AutoRIF
Set type: genes linked to the term through PubMed papers that mention both

Genes (46):
apr-1 arf-6 blmp-1 C54G4.4 clec-151 clec-29 clec-34 daf-12 daf-15 daf-16 daf-4 daf-9 dbl-1 dre-1 dsh-2 egl-1 elt-2 fbf-2 fpn-1.1 hsp-4 hsp-6 let-23 lin-3 mig-5 mlt-10
mrp-1 nrde-1 nrde-2 nrde-3 nrde-4 pmk-1 sek-1 skn-1 sma-6 swsn-4 sys-1 tax-6 unc-2 unc-29 unc-38 unc-55 unc-63 unc-8 wee-1.3 wrm-1 zyg-1

Gene set: positive regulation of protein catabolic process (GO:0045732)
